Organism: Homo sapiens
Source: DSigDB
Evidence: PubChem bioassay activity

Targets (1):
- STK33 (serine/threonine kinase 33)

Compound: Cardol triene
